RN7SL381P
Homo sapiens, miEAA, NPInter mature

microRNAs (2):
- hsa-miR-136-3p
- hsa-miR-489-3p
